Gene set: sirolimus
Species: Homo sapiens
Database: Harmonizome dataset Phosphosite Textmining Biological Term Annotations
Set type: biological term
Association: protein-biological term associations by occurrence of biological term in abstracts of publications describing phosphosite on protein
Measurement: association by text-mining

Genes (88):
ABL1, ACACA, AKT1, AKT1S1, AKT2, BAD, BRAF, CAMK2A, CCNB1, CDK1, CDK2, CDKN1A, CREB1, CREM, EIF2AK3, EIF2S1, EIF4B, EIF4E, EIF4EBP1, EIF4G1, EPOR, ESR1, EZR, FBXW8, FLNC,
FOXO1, FOXO3, GRB10, GSK3A, GSK3B, H2AX, HNRNPA1, HRAS, HSPB6, INSR, IRS1, JUN, LIPE, MAF1, MAP1LC3A, MAPK1, MAPK14, MAPK3, MAPK8, MDM2, MKNK1, MTOR, NDRG1, NFKBIA, NOS3,
NR3C1, PDPK1, PRKAA1, PRKAR2A, PRKAR2B, PRKCA, PRKCE, PRKD1, PTK2, PXN, RAF1, RB1, RICTOR, RPS6, RPS6KA1, RPS6KB1, RPTOR, RRN3, RYR2, SFN, SGK1, SMAD1, SMAD5, SRC, STAT1,
STAT3, STAT4, STK4, TBC1D4, TERT, TFEB, TP53, TSC1, TSC2, URI1, WNK1, XIAP, YY1
